absent common myeloid progenitor cells
Mus musculus, Mouse Genome Informatics, Mammalian Phenotype annotations of single-gene genotypes

lack of progenitor cells committed to myeloid lineage, including the megakaryocyte and erythroid lineages

Identifier: MP:0000239
Synonyms: absence of myeloid colony forming progenitor cells; absent CMPs
Parent terms: is a abnormal bone marrow cell number; is a decreased common myeloid progenitor cell number

Genes whose perturbation gives this phenotype (15):
- Adar (adenosine deaminase, RNA-specific): Adar<tm1Phs>/Adar<tm1Phs> PMID:14615479; Adar<tm2Phs>/Adar<tm2Phs> PMID:14615479
- Atf4 (activating transcription factor 4): Atf4<tm1Tow>/Atf4<tm1Tow> PMID:11806972
- Bub1b (BUB1B, mitotic checkpoint serine/threonine kinase): Bub1b<Gt(neo-btk)1Dai>/Bub1b<+> PMID:14576056
- Cebpa (CCAAT/enhancer binding protein alpha): Cebpa<tm1Gjd>/Cebpa<tm1Gjd> PMID:15589173
- Fancc (Fanconi anemia, complementation group C): Fancc<tm1Mgo>/Fancc<tm1Mgo> PMID:8704201
- Hip1 (huntingtin interacting protein 1): Hip1<tm3Tsr>/Hip1<tm3Tsr> PMID:14998932; Hip1<tm1Tsr>/Hip1<tm1Tsr> PMID:14998932
- Jak2 (Janus kinase 2): Jak2<tm1Kpf>/Jak2<tm1Kpf> PMID:9590174
- Kat6a (K(lysine) acetyltransferase 6A): Kat6a<tm1Iki>/Kat6a<tm1Iki> PMID:16702405
- Ly6a (lymphocyte antigen 6 family member A): Ly6a<tm2(RUNX1)Grau>/Ly6a<+> PMID:15477599
- Meis1 (Meis homeobox 1): Meis1<tm1Mtor>/Meis1<tm1Mtor> PMID:15882575
- Myb (Myb proto-oncogene, transcription factor): Myb<M303V>/Myb<M303V> PMID:15691758
- Myc (Myc proto-oncogene, bHLH transcription factor): Myc<tm1Atp>/Myc<tm1Atp> PMID:11742404
- Pbx1 (pre B cell leukemia homeobox 1): Pbx1<tm1Mlc>/Pbx1<tm1Mlc> PMID:11468159
- Spi1 (Spi-1 proto-oncogene): Spi1<tm1.3Nutt>/Spi1<tm1.3Nutt> PMID:15867096; Spi1<tm1.1Nutt>/Spi1<tm1.1Nutt> PMID:15867096
- Tal1 (T cell acute lymphocytic leukemia 1): Tal1<tm1Sho>/Tal1<tm1Sho> PMID:7830794
